# initiator methionyl aminopeptidase activity

Organism: Caenorhabditis elegans
Source: Gene Ontology annotations
Aspect: molecular function
Evidence codes: EXP inferred from experiment; IEA electronic annotation

Catalysis of the release of N-terminal initiator methionine from peptides.

Genes annotated directly (2):
- map-1 (C6H2-type domain-containing protein;Methionine aminopeptidase): enables, IEA
- map-2 (Methionine aminopeptidase 2): enables, EXP PMID:15474045; IEA

Identifier: GO:0004239
Parent terms: is a aminopeptidase activity
